Organism: Homo sapiens
Source: ChEA3 tissue library, muscle
Content: genes co-expressed with the factor in samples of this tissue

Co-expressed genes (300):
EGFL7, FLI1, FGD5, ARAP3, MAP3K11, ABI3, ARHGDIB, RNASE1, SCARF1, MAFB, ARHGAP25, GFRA2, CD74, TMC8, PCDH1, DOCK6, PLVAP, MMRN2, ST3GAL2, CDH5, PTPN6, TIE1, NPR1, TMEM37, SH2D3C,
IL2RB, MMP28, SHANK3, SOX18, BTK, GMFG, SIGLEC1, CNTFR, PDZD2, CSF1R, NOTCH4, GIMAP1, STAB1, KANK3, ECSCR, PLIN4, ESAM, PECAM1, DOK2, AQP7, ARHGAP30, PSTPIP1, RERE, GRAP, FZD4,
CORO1A, MPST, GIMAP8, DIPK2B, HLA-DRB1, RAPGEF3, ARHGAP27, BCL6B, CLEC1A, NTRK2, SOX13, NFATC1, PDGFB, BIN2, BTNL9, C1QC, RAMP2, RASIP1, MEOX1, AC255361.1, ADCY4, AIF1, TDRD10, INPP5D, SULT1C4,
ARHGEF15, DUSP7, HLA-DPB1, LIPE, SEMA3G, TEK, KSR1, GRAP2, GNLY, PRF1, VWF, HSPA12B, ROBO4, CLEC10A, TAL1, GIMAP4, CCL14, NOTCH1, NOS3, SOX7, SHE, ZNF423, CD40, ASPSCR1, CD34,
CLEC4GP1, IL10RA, PALD1, CDH23, KIF26A, MS4A6A, CYTH4, NRROS, GIMAP6, SHROOM4, MFNG, TRAPPC12, GPRC5C, PTPRB, KDM2B, PIM3, HLA-DPA1, MVB12B, PNPLA2, BMX, MNDA, ITGAM, CD93, HLA-DRA, ICAM2,
MAP4K2, MS4A14, ERG, FGD3, VSIG4, GRK2, CYBB, TENT5C, HLA-DMB, GIMAP5, GPSM3, PPP1R16B, SLCO2B1, GIMAP7, SEC14L1, KDR, NCF4, NCF1, CD14, DPEP2, CD36, DAB2IP, SLC17A7, ZNF592, CD300C,
TMEM273, MED25, RABL6, C1QA, UNKL, JAML, CDC34, FGD2, SPI1, PLEKHH3, STAT5B, HLA-DQB1, LYVE1, CROCC, EMCN, DEF6, ALDH2, ACE, GARRE1, SYNPO, MYCT1, KMT2D, GJA4, FCGR2C, BAIAP3,
PCDH12, CREBBP, CARD8, TRAPPC9, DENND1A, WDFY4, STK40, CD300LG, THSD7B, HCLS1, RGL2, PRR12, TAGAP, DGKZ, IQSEC1, ZNF672, FCN1, FCGR2B, SLC43A2, DUSP8, INTS1, RBP4, MUC6, EXOC3L2, FBRSL1,
S1PR4, CD4, RPTOR, DENND4B, AOC3, PKDCC, MYO15B, TMEM88, SH3TC1, MRC1, TPPP, CYYR1, BCL2, SNCG, IRF8, SLC5A4, NXN, C1QB, PDZD4, SLC27A1, CLEC14A, PRR29, RASA4, CD300A, DOCK8,
THRSP, BICRA, HBA2, MLXIPL, HBA1, TLE2, INTS11, GFRA3, LILRB5, TRARG1, SH3BP2, MYLIP, PIK3C2B, MYO1F, CD300LB, SOX17, SBK1, CYTH1, TLE1, SLC37A1, BAHCC1, ASCC2, SIRPB2, FES, DEFB132,
FUT1, RHBDF2, CXCR2P1, PRAG1, PLIN5, EPS15L1, AC009014.3, UBAP1L, ATP5F1D, ST3GAL1, RASGRP2, C10orf71, NPLOC4, DVL1, MIB2, RMND5B, FCER1G, TCF15, CFD, CIITA, AGPAT3, CIMAP1B, SEMA6C, CPAMD8, RERG,
USHBP1, RGMA, ASB10, SPNS2, EEF1A2, KIF21B, ORAI1, DMTN, MLXIP, MN1, PDE6G, LTB, MPEG1, DOP1B, GPD1, RANBP10, HBB, ARHGEF7, TLX1, EPN1, PNPLA7, MAP3K10, CLUH, HTR1E, CASKIN2

Transcription factor: LYL1 (LYL1 basic helix-loop-helix family member)
